GO term: 7-methylguanosine cap hypermethylation
Species: Candida albicans SC5314
Database: Gene Ontology annotations
Description: Hypermethylation of the 7-(mono)methylguanosine (m(7)G) cap structure at the 2' position of the guanosine residue to convert a mono-methylated cap to a 2,2,7-trimethylguanosine cap structure. This type of cap modification occurs on small nuclear RNAs (snRNAs) and small nucleolar RNAs (snoRNAs) and is dependent on prior guanine-N7 methylation.
Identifier: GO:0036261
Synonyms: 2,2,7-trimethylguanosine cap formation; conversion of m(7)G to m(3)G; m(7)G cap hypermethylation; TMG cap formation
Parent terms: is a RNA methylation; is a RNA capping
Aspect: biological process
Evidence codes: IBA biological aspect of ancestor

Genes annotated directly (1):
- CAALFM_C207360WA (RNA methyltransferase): involved in, IBA
